Organism: Gallus gallus
Source: miRDB v6.0
Method: targets predicted by MirTarget, scored from 50 to 100; a score above 80 is most likely real

Predicted targets, score 80 to 90 (5):
SS18, KLHL3, P2RY14, PLEKHA6, RNF111

Predicted targets, score 90 to 100 (4):
- VPS4B (vacuolar protein sorting 4 homolog B)
- CALM1 (calmodulin 1)
- VDR (vitamin D (1,25- dihydroxyvitamin D3) receptor)
- BRINP3 (BMP/retinoic acid inducible neural specific 3)

Transcript models since retired from RefSeq, score 80 or more (3):
- XM_015274891
- XM_015293957
- XM_015293960

microRNA: gga-miR-12221-2-3p
